3-beta-hydroxysteroid dehydrogenase [NAD(P)+]/C4-decarboxylase activity
Candida tropicalis MYA-3404, Gene Ontology annotations

Catalysis of the reaction: a 3-beta-hydroxysteroid-4-alpha-carboxylate + NADP+ = a 3-oxosteroid + CO2 + NADPH.

Identifier: GO:0000252
Synonyms: 3beta-hydroxy-4beta-methyl-5alpha-cholest-7-ene-4alpha-carboxylate:NAD(P)+ 3-oxidoreductase (decarboxylating); C-3 sterol dehydrogenase (C-4 sterol decarboxylase) activity
Parent terms: is a steroid dehydrogenase activity, acting on the CH-OH group of donors, NAD or NADP as acceptor
Aspect: molecular function
Evidence codes: IEA electronic annotation

Genes annotated directly (1):
- ERG26 (sterol-4-alpha-carboxylate 3-dehydrogenase (decarboxylating)): enables, IEA
